Organism: Homo sapiens
Source: DrugCentral

Targets (5):
- AR (androgen receptor): pIC50 6.64; nuclear hormone receptor
- ESR1 (estrogen receptor 1): pIC50 6.74; nuclear hormone receptor
- ESR2 (estrogen receptor 2): pIC50 8; nuclear hormone receptor
- SERPINA6 (serpin family A member 6): pKi 5; secreted
- SHBG (sex hormone binding globulin): pKd 9.17; secreted

Compound: androstenediol
